AGGGCGG
Gallus gallus, miEAA, miRBase Seed family mature

microRNAs (2):
- gga-miR-1763b-3p
- gga-miR-1763
